Transcription factor: PMEPA1 (prostate transmembrane protein, androgen induced 1) (part 1 of 5)
Species: Homo sapiens
Database: TFLink, small- and large-scale evidence

Targets (14731):
RIPK2, MMP10, RAB34, SLC45A4, GJD2, PPP1R15B, LHFPL4, MEGF8, MEIOSIN, PCDHB2, HOXD4, SLC2A1, DNAJC16, COPS3, EXOC3L4, ADAM23, TMEM120B, TDRD6, NDFIP1, KRTAP10-4, TXNDC11, RAB31, CASP9, SDE2, NDC80,
CAMK1, SNRPD2, FBL, KPNB1, FPGT, HMCES, TMEM218, TMEM51, CD2BP2, KHDRBS1, MTCH1, FAM180B, TTLL2, KRT13, TIMM29, ERMN, FUBP3, ZNF627, SUPT5H, RTF2, BCKDHB, ESX1, PHF19, CDK2AP2, ZNF700,
LRRC3B, SMIM5, ISCA1, USP53, GAST, TMEM214, RAB12, DESI1, SMC4, RASSF2, CERT1, CD300LG, BRWD3, RPS4X, FASTKD3, HBP1, MTCL1, RAB3B, CSE1L, SH2D7, PTGR1, ALDH1L1, TPRKB, MEMO1, MN1,
SPACA6, ZNF83, PLD2, TRAV27, EIF4A1, TMEM125, STBD1, PCDHGA12, SIRT4, MARS2, DSC2, CCNJL, CASR, SELENOS, RPP25L, CST11, ZNF154, SHBG, ZNF148, SPHKAP, PLEKHG3, INSR, PYCR2, FKBP9, ERLN,
PIP5K1A, KIFBP, RPP25, UNC93B1, CST7, MRPS18A, LIX1L, ESCO1, PLEKHG4, ATP10A, LDLRAP1, ZNF675, NKX2-2, ARMCX1, ZNF362, REM1, EPHA2, AKAP10, NHSL3, P2RX1, PMVK, PRLHR, QTRT2, RAB13, SLC2A3,
ZNF169, UBE2G2, KCNK10, PPP1R26, LDB1, CILK1, ZNF507, GNG10, GRAMD1A, SLC35E4, USP16, TMEM229A, CACNA2D3, CCDC28A-AS1, GSTZ1, MESD, HTRA1, CUEDC2, ITGA2B, FOXH1, CEP164, EPHB2, SAYSD1, CLPSL2, DNAJC13,
BRF1, DICER1, SLC25A28, PID1, UGGT1, ABCC10, TMEM242, LTC4S, F5, C7orf33, ATOH8, SMPD3, SPIC, POC1A, ANKRD29, SLC39A1, TG, ST13, CNOT2, GLT8D1, CRYBG1, NKIRAS2, FLT4, AHCTF1, ITPRIP,
DAO, JMJD1C, SNX16, EDEM2, MOB3A, FAM50A, DTX1, TOLLIP, ABTB2, CD244, CYB5D2, SRSF2, NHS, DTNA, NWD1, GIPR, H2AZ1, GNAT1, CALN1, ERLEC1, KLHL6, ALAS1, LRRN2, ALDH6A1, MGLL,
PKDREJ, TSPAN14, MAK16, B3GAT1, IL1R1, HOXB4, SPIN4, CHD6, CCNA1, RSAD2, AXDND1, MED15, CASKIN2, AKAP3, UFSP1, NME4, DCTN2, CROCC2, YPEL2, NECTIN2, ENO2, WDR41, TCF25, MARCO, CD276,
STX5, MAFF, SH3BGR, ATF6, FBXL5, KCTD5, WDCP, SSTR3, AHR, C3orf86P, PIH1D2, ZNF578, SMIM29, RMC1, PCDHB7, URB2, PTPN9, TMEM260, OAZ3, FAM111A, LMX1B, PJA2, SEC24C, DUSP12, USP38,
INPP5D, MRPL43, SF3B6, CUL5, USP7, COMTD1, TMEM45A, C6orf141, PHF5A, NPR1, ARPIN, RNASEL, STXBP4, RMND5B, MAGI3, ETV6, WFDC10B, SPRTN, IMMP1L, B3GNT6, COL8A1, TCHP, EXD3, HECTD1, EP400,
ZNF544, PCF11, IFITM10, HMG20A, C1orf52, GAS2L3, RBFA, GPAT3, ATE1, PRDM14, FAM171A2, INPP4A, ASCL5, DAPL1, PSKH1, PDLIM3, P4HTM, DENND2B, SLC46A1, XRCC1, XPO1, GRM8, QPRT, LRRC38, GNS,
PRNP, PRLR, RPS11, FZD9, IFT20, KLHL25, NDUFB6, CCDC69, HNRNPA0, ANKRD30A, THEM5, MKLN1, TMEM92, SSNA1, PLCG1, SHPRH, SLC39A3, KIF13B, LCTL, CLK3, PRDM10, FAM171A1, CCNL2, YBX3, H2AC6,
SYS1-DBNDD2, ANXA3, EBPL, UBR5, AGK, DNAH12, CDC5L, FDXR, CDKN1A, HEXIM2, CPSF2, PRR13, UBALD2, DOP1A, CAPN13, PPFIA3, PTBP3, EPN1, ZNF432, CT45A10, LRRN4CL, PPP1R7, GPX2, NEXMIF, RIT1,
PSRC1, EFNA1, CCDC24, TLL2, PIP5K1B, RAD51D, FAM120AOS, PWWP2A, KIAA2012, ZNRF3, OST4, ADGRL3, KMT5B, MDM2, LAMTOR5, CYB5B, ASB18, PPP1R16B, SLC6A14, SLC7A10, MRPS17, KIAA0753, COPS6, SLC52A2, B9D2,
BICD1, PARM1, ZNF781, DBNL, MLLT1, IDI1, TMEM179B, ETFB, BCL2L2, FOXO6, PLD3, BOD1, TNKS, PCNT, MED4, TTI1, DHRS12, PIGY, DCLK1, DNAJC5G, RAVER2, GRPEL1, RNASEH2A, DCDC2B, INVS,
ANGPTL8, ARK2C, FBXO39, RPL3L, TSPYL5, PCBP2, TTLL9, SNED1, MIF4GD, TCP10L, RGS19, NISCH, CIP2A, SH2B1, SYN3, SERPINE2, GPR52, ZNF425, NF1, SPMAP2, RHOF, SLC24A3, EEF1AKMT4-ECE2, RADX, MAP2K3,
KPNA4, NPAP1, PAN3, HARS1, TCIRG1, HPS6, WDR11, TIMELESS, EZH1, DNM2, GDF5, RAPGEF4, KLRC4, TRAV5, ASH2L, PPP2R2C, KCNV1, PRKAR1A, RAPGEF6, PQBP1, DHX30, HOXA7, FTL, FTSJ3, BCL7C,
ST7, S100A6, CALR, LAMA3, TRPV1, KIF27, METTL14, PFKFB4, PRIM1, MDFI, ARPC1B, MFSD6, ZNF292, GAPDH, PARD3B, NR1D2, BTRC, LRRD1, INO80B-WBP1, NAA60, SLC25A14, ZNF490, NSD1, ZNF321P, B4GAT1,
GLE1, LMO7DN, HMGCL, ERCC6L2, TMX2, FIBCD1, CA1, MLNR, RAB2B, SLC25A44, C8orf82, GNA15, TRAPPC6B, TOR1AIP2, MSGN1, GAB4, PCDHGA3, IGFLR1, CYB5R1, ATG13, CYB5A, FRY, CADPS, TECR, FAM131C,
LRRC28, CCL17, COX5B, E2F7, NPAT, TUFM, PDCL3, CARNMT1, CHEK2, KLHL3, ATP6V0A2, TMEM278, HNRNPLL, SEL1L2, IQCM, ZNF140, LIMS2, RFTN1, LRRC43, FANCE, ABHD14A, CHRNA4, SLC4A4, BTC, NCKIPSD,
PTMS, GLI4, BLOC1S2, CCNT1, RPS19BP1, CYTH4, GULP1, H2BK1, CLHC1, ATP13A4, ANK2, CACNA1E, SRRD, WNT8A, LSM4, ZNF514, NFASC, NUCB2, CISD1, BHLHE23, IER5, SPMIP6, GABPB1, LRRC71, PFKFB1,
ALDH3A1, BPIFB6, LGI2, DAZAP2, SLC27A1, SMARCD2, ALK, RPL36A-HNRNPH2, NAPG, PSMA3, RNPEP, LARS1, USP1, NSMCE1, FA2H, VPS72, ZBTB11, CDC34, MRM2, MAMLD1, ATP5MC1, NAA50, AP5Z1, ATP8B2, KCNK6,
GHDC, PLAC9, SCUBE2, C19orf44, MITD1, MYO7B, CBX8, FAM20A, HMGA1, DBH, HMGB2, COPG2, EIF3L, CNTFR, SBK2, ADAMTS14, P4HB, TSG101, CD248, PPP3CA, PAXIP1, GIGYF2, DIPK1C, KLHL9, PTGER2,
RNF167, TLN1, PHF12, LRRC10B, BNC2, GNAT2, IRX2-DT, MT1X, MTMR7, ARMC12, ZNF557, SIPA1L3, SPATS1, BCAR1, PRB2, ANP32B, SIGLEC6, PRPF40B, WIZ, GALNT6, LAYN, MAPK8IP2, ACAD11, C8orf33, ITGA10,
BCAP29, KCNJ14, IL12A, CHST14, SUN5, SYNJ2BP-COX16, LEMD2, OPRL1, METTL3, C5AR2, C1QL4, LRRC57, RLF, CINP, UXT, SCARB2, DOK1, ABCF2, ZNF229, ITK, ZNF669, SF3B2, PLPP3, TTLL11, QTRT1,
BRAF, UNC93A, PEAR1, POLL, NRG4, SUMO1, SEPTIN1, QARS1, DCTD, SH3BP2, CCNG2, RCC2, ZNF334, ATXN2L, ARID2, KLHL35, PLIN3, PALM, LOXL3, SAFB, PSMC4, POP5, OGG1, TUBA4B, LDHAL6A,
TMEM126B, CYTH1, CMTM4, CFAP97D1, ADISSP, PDGFA, NEURL3, CENPM, GABRG3, GRAMD2A, SUPT7L, PDE10A, BUD23, AKR1A1, MRPS35, PGLYRP1, COPS9, B4GALNT3, MAN2A1, CD300LF, FNBP1, PCSK9, KIF9, TMEM225B, EPN3,
TBC1D9, PSME3IP1, PWP1, TAMALIN, CRELD1, NLRC5, PCDH1, WDR93, HHIPL1, STARD5, IL10, TINCR, SYCN, BCLAF1, MYL5, SPINT1, DCPS, TXN2, GDI2, SDHAF1, RPL32, AGO4, TRPV3, CARD14, SLC22A14,
STRBP, SYDE1, RNF26, APLP1, BBIP1, ANKRD34A, SH2D4B, RHEX, ZNF566, TPX2, LRRC63, HOXD3, MICU1, PTPRQ, TSPAN15, CMPK2, CTC1, GPR75, CHRDL2, DPYS, MAPK10, SKIC8, NCAPD2, ACTMAP, SMIM38,
RNF126, THAP9, GLRX5, APLNR, ELP2, ENPP2, FEZ1, TAGLN2, ADCY5, UBE2M, AKR1B15, EPB41L4A, RPUSD3, TANGO2, HIGD1B, NR6A1, TMEM183A, TUT7, RFX1, C16orf95, LIMD2, LKAAEAR1, KNSTRN, TMEM161A, CHRD,
EXTL1, MYRIP, RALGAPA2, CUX2, SYNJ2BP, DHX15, ARB2A, FBH1, NNT, ARHGAP4, B3GAT2, WDR97, ZNF445, KCTD6, FGF14, DNM1, HHIPL2, REEP6, CCDC59, KCNJ11, IGFBP3, AVIL, RRP36, SSPN, LXN,
MUC3A, TCN2, ZNF799, NUP210, GZF1, CCR10, ZNF513, SCAF4, TRIM68, ZAP70, TXNRD1, PRMT9, TRAV12-3, GRHL1, UGT8, GDPD1, JUNB, ZNF12, ARMH4, ZNF598, UBR1, RPRD1B, HGS, NTRK2, PLEKHH2,
DCAF11, URI1, TSPYL4, TNNC1, NEK9, DYNC1I2, PDE6D, ELK4, IGLC7, PPP1R21, CHCT1, ABCA5, POF1B, UNK, FOLR3, KCNB1, ANAPC2, TRAV25, IPO8, TPRG1, ENDOD1, SLC38A10, PCGF6, FAM32A, PLA2G12A,
CDKN1B, HRH1, VANGL2, EPS8, XRCC5, ATG4B, TSPAN8, DYNC1LI1, THAP12, ZFP82, GFER, RHOT2, COL27A1, FBLL1, TRMT1, ZMYND10, ANKRD16, IKBIP, DBX1, PYROXD1, LRRC75A, OR4K2, GALNT13, ELN, MISFA,
IGF1R, ATP5PO, ACY1, ARMC5, PMIS2, FOXQ1, CMTM1, TAF4, KCNAB2, AIRIM, PTGIS, H2BC11, H2AC11, MTFP1, HAT1, CAMK4, P2RX7, QDPR, TRAPPC12, CYSRT1, NAP1L1, KNTC1, TMCO1, POLI, TMPO,
YKT6, WDR27, MACROH2A1, PITPNC1, GLRX, EDRF1, PLRG1, HBA1, DSTN, PITX1, NEFL, DPM2, TMED4, BOK, TENT5D, DIXDC1, USP37, C20orf204, RBM4B, CCDC83, DDX28, COX8A, TACR3, DIPK1A, PKMYT1,
GAPDHS, EDARADD, SLC22A17, KRT10, TREM2, PTCD3, WDR26, S1PR1, EIF2B3, REC8, NXPE4, PTK2B, CBLN3, COL25A1, FERRY3, IFT56, ZNF48, RSL24D1, YPEL1, FAM156A, BNIP1, MSANTD1, NCAPD3, RNF144A, ZNF671,
STAG2, MERTK, WNT16, METTL4, ARHGAP10, BSDC1, RNF103, LRFN4, IGLV3-9, LRP4, BATF2, ELOC, CEP112, ABLIM2, TESK2, C1QC, ALKBH5, MAGEE1, WDR91, IGF2BP2, TMEM168, LRRC73, CENPH, CNNM2, DCUN1D5,
CIB1, NDUFA2, PARVG, GLIPR2, LHX9, RBM43, KBTBD12, CDC23, CLEC19A, SEMA5B, ZNF16, TBC1D17, G3BP1, IL12RB1, LCOR, N4BP2, HAUS4, ARHGEF15, IFITM2, MRPS28, AIG1, RASIP1, ARRDC4, MTMR9, CLSTN1,
DCUN1D2, SYT5, NTSR2, CRIPT, IFNGR2, KCNIP2, DNAJC17, PRR11, SNRPA1, PCDHGC3, NHLRC4, BRINP2, DPP6, ASPHD1, SLC6A20, ARMC8, SUSD3, DNAI2, HSPG2, NAP1L2, SMARCA4, TPRG1L, FGGY, GNAS, ISM1,
WDTC1, PLA2G1B, RNF25, NDUFB10, CBX5, GRM2, KRT81, FOXC2, CREG1, HEXIM1, PDCD7, P4HA1, NCLN, PRELP, MACROD1, EIF4G2, LEMD1, BBLN, TRIM8, KLHDC7A, ZFAND6, MORF4L1, PIK3C2G, ZNF7, RHBG,
MCCC1, NCK1, USP54, UBL4A, PPP2R5D, PPP2R3A, ADCK1, PRSS53, CCL26, LEMD3, UNC13B, GRM1, SKOR2, CRTC1, MUC1, SRSF8, SLC26A5, PXMP2, TNFRSF13C, RNF121, CPLANE2, CRLF3, PRRT4, PCED1A, ZHX1,
KDM5B, GALNT11, ADIPOQ, ANXA5, DDI2, RBM47, ATG2B, NARS1, ZCCHC17, BIRC5, FHAD1, TECPR2, GAB1, TMEM267, SLC6A7, DHPS, NOL9, PPIB, APOBEC3D, SLC35F3, PABIR1, HS3ST3A1, KCNC1, BUB3, DGCR2,
TOB2, INTS15, SLC22A8, SVOPL, RAB43, GXYLT1, SLC7A11, SGF29, SMCO4, NMNAT1, TAF6L, ACVR1, PRMT5, PRSS38, C1orf141, ZNF420, CETP, USP13, CCNG1, GJB2, AP5M1, DUT, ELOVL6, DNASE1L2, EEF1B2,
C5orf34, PYCR1, XKR7, STEAP1, ZNF345, MRPL49, SEPTIN11, APLN, ACOX3, RALYL, TXLNA, GIMD1, SCIMP, WHAMM, PTGER4, LPIN3, NCSTN, SLC25A3, CACNG6, NEUROG2, BEND5, PTPN6, SPATS2, SCIN, NPLOC4,
CCDC149, PKP1, DDHD1, PROX1, TTC5, DLL3, PIK3R2, RHBDF1, SHISA5, TSPYL6, THSD4, MAGEL2, MYCBPAP, ELL2, METTL15, GAS2L1, SSTR2, AK2, ATP5PF, RPL18A, KLK9, NPPB, UBE2B, SPATA8, MT2A,
DCLK2, FOXE1, OBSL1, VPS18, IL17RC, POLD3, ZNF804B, POFUT4, NR2E3, GDF11, SLC5A1, DEPDC5, LYPD3, ZNF251, ARRB1, CAPN7, IL17RA, CCDC148, BCL2L10, MED19, STN1, EDC4, C1orf210, MELK, ZNF551,
EXOSC10, BSX, ZNF613, KCND2, PLA2G4F, ART3, CREM, GBGT1, NUTF2, NR3C2, PSPC1, TAF7, FZD8, CALM2, LRIF1, ZNF398, HRC, FAM50B, ZNF76, FADS3, ADRA2C, NANP, PHYHIP, KCNC4, SDCBP,
SLURP2, PREP, HRK, DARS1, NDUFS4, PACSIN1, STK11IP, CRADD, HSPD1, GCKR, EMD, UBE4B, RSAD1, TFAP2C, NUPR2, EPPK1, SGSM3, ELAC1, SCGB2A1, PLXNB2, MFAP1, LCE1A, POLA2, F12, ARHGAP8,
SPATA22, INPP5E, PCDH10, SNX6, C22orf46P, FSD1, THNSL2, PCSK5, ARPC4, HOXB7, FAM89A, B9D1, ZNF358, EDN3, MRPL28, DGKH, ZNF844, CHST8, IFI6, ABCA10, ARHGAP20, GOT1L1, TMEM91, BLOC1S3, TMC6,
PDE4A, USO1, TFF1, SPMAP2L, CDH8, POLQ, POLB, DUSP4, MAP3K21, MRGBP, UBLCP1, ZNF764, XYLB, ATG9B, NDRG4, PAQR6, SPAG6, TCERG1, HSD17B1, TFPI2, TUBE1, SLC51B, C2CD4A, USP19, TTBK2,
RAI14, RNF216, KCNQ4, EXOC1, SNTA1, EME1, TGDS, PLSCR4, MAN1C1, OIP5, HDDC3, SPATA2L, SPTBN5, PDE7A, FZD4, KIAA1614, ANKRD65, GPR148, INTS14, DIAPH1, ASF1A, USP20, NMT1, COG7, TRERF1,
ZNF843, FAM187B, TAF2, ARGLU1, RASL11A, EIF3K, MACROD2, RPS6KA4, LRRC75B, VPS26C, PAF1, NHERF2, PCDHGB4, INS-IGF2, STMN3, STRA8, STK36, SUGP1, NUP54, TMEM263, PRRT1B, CD19, RGL1, TBXT, NDUFAF4,
SPATA1, MAP2K2, CLUL1, C2orf69, COA5, THUMPD2, SHFL, ADAR, DNAAF19, SH2D5, POLG, XKR8, TMEM201, DLX3, CBLN4, PIGR, EXOC8, KCP, ATP5IF1, SFTPC, RIPPLY1, GOLGB1, TMEM131L, NSUN5, CEND1,
ANKUB1, SLC35A5, FUT7, RGP1, FCN3, PRPF38B, SETX, EVX2, CCL1, OGFR, PHLPP1, TNNI2, KCNH8, ACHE, PPCDC, B3GNT4, NT5C3A, JAK2, GPR45, ICE2, PLD4, NYAP1, PTPRA, CASKIN1, FATE1,
MAP3K2, SERPIND1, AOC2, COL22A1, PCED1B, LMOD1, ZSWIM4, ARMH3, SLC7A6OS, FBXO16, XPNPEP3, COTL1, KANK1, EMC8, SLC35E3, MTRNR2L12, MPPED1, PDCD6, RBM10, TSGA10IP, MAN2B2, ZNF391, ANKRD44, ACP7, MYL11,
RGS11, RNPS1, SNX27, IDH3B, DRAM2, FGF17, VILL, ZBTB14, SOS1, EMP2, SLC27A6, NLGN3, MYMK, IRGC, ZSCAN21, ABITRAM, NDUFA7, NYNRIN, ADA2, FOXM1, ZSCAN10, TBC1D23, PKN2, GPR83, BBS7,
KLHL36, SLC60A1, DNAI7, KIF18B, OR10J1, BTF3L4, PDIA5, TNNC2, EMG1, DOCK8, ASB3, LENEP, CCDC152, CDKL5, VRTN, MSLNL, XPO7, NTPCR, TTC4, KLRC4-KLRK1, AP4E1, RHBDL1, RAB39B, BICRAL, CCDC127,
OR52E5, PARS2, MYO1C, SEMA3F, FGD1, GCNT2, UQCC3, SLC1A5, FUT5, DSC3, CLCN2, ARMC1, SYT2, SLC2A6, SNCA, CD44, FBXO5, DCHS1, POLH, LBHD1, LZIC, TUBB1, PIGB, LAMA2, HAS2,
AMACR, TBCD, IRX5, ACAN, PARP2, GNL3L, ENDOV, CHAMP1, ZNF397, CDH13, IRS2, RBM15, NCAPG2, ETNK1, TAS2R1, GDF9, ERVFRD-1, GLP1R, HAPLN1, TMTC3, PNO1, LOC102723971, RPL10A, CDKL4, SIX3,
ATF5, FHL2, DDX17, APOA2, TRAF1, CHIC2, SDF2, ZNF274, DDX18, PADI4, SLC35B2, PLEKHG2, SIGLEC7, FAM180A, SCN1B, LCAT, LMO2, CPSF4L, LRRC14, TRIM45, SLC22A23, CLEC11A, PRND, LASP1NB, GVQW3,
DNAAF6, KAT2A, POLR3D, PPP6C, SLX4IP, B3GALNT1, ITIH5, SLC66A1LP, PRKD2, HSPB2, ZNF239, MED20, ARMC2, USP45, ADAMTS13, WDR3, ANKIB1, SGMS2, TULP1, CACNA1B, THBS4, CHST1, TPPP, SPEM3, COPG1,
ITGAV, FAM217A, CLCC1, IRF4, TRIP13, SPIN2B, NUDT19, TXNL1, TTC29, ARHGAP44, FAM162B, TMEM253, RAD51C, C11orf21, SLC5A11, PLEKHA4, CATSPERQ, AXIN1, CTR9, ACTR1A, MITF, FGF9, GSK3A, LBP, ADAP2,
HSF5, KDM5A, FAM163A, SNX2, GAREM2, CHSY1, UMPS, HCRTR1, CHAC2, MYO9A, PIK3CB, SIDT2, IPO13, ANKRD34B, PDXK, MSH3, STK10, CNNM4, APBB1, TMED3, OR6B2, GSX2, XRCC4, TSHZ1, REEP4,
REEP1, SPINDOC, TCN1, NUTM1, LSM7, TMEM131, KCNK9, TNFRSF18, MPST, ARL11, EEF1AKMT2, MRGPRF, PAQR4, CSNK1G1, R3HCC1L, MFN2, DUS1L, AURKC, MFAP4, IPO11, MTARC1, RPS6KL1, SURF1, RRAS, CFH,
XIAP, ADAT1, SPATC1, GDF1, HSPA5, IRF3, CCDC181, BICD2, ZNF681, RERGL, PPP1R27, TOP1, BMS1, USP22, CD40, FBP1, RUNDC1, OPTN, APBA1, CCDC57, CXorf58, ANKRD18A, OXSM, CDCA4, SLC6A17,
PHGR1, ZNF646, PPM1L, COQ2, CHRNA10, KIF11, PALS2, ACOT12, ATP1A3, VPS9D1, CLEC1A, MRPS14, ARHGEF25, FAT1, PURB, MAP3K15, CDH23, PTRH2, SPC24, BORCS5, MC5R, MLH3, PDPK1, SPON1, SSBP4,
RAB11FIP2, ABCB9, SCGN, KANK2, BICDL2, THRSP, ZNF543, NFIL3, CTU2, SPON2, OSBPL7, CCDC116, OMA1, GLYATL1, MYO5B, PAH, ARID3C, CYP4F3, BRPF1, MAP4K3, GYPC, RNF13, CENPS-CORT, HTR3A, HNRNPH2,
ZGPAT, BTK, PPP4R1, C1orf87, IQCN, PABPN1, CMPK1, MCM8, MYLK2, HOXB5, LYPD4, HAAO, KBTBD6, STXBP5L, GFUS, NUP188, LINGO1, SLC38A6, APOA1, GLA, USP48, FAM162A, HTR7, ZNF180, DNAH10,
PRKAG1, ZFHX4, RIPOR1, SERP1, NT5M, TRMT2A, TRAV16, VCP, ATXN7L1, ACP5, MARCHF1, TPRA1, RNASEH1, TEP1, RNF223, SLC10A3, INPPL1, RIPPLY3, SLC14A2, LGALS1, PWWP3B, PEX12, TMEM200A, B4GALT3, CAMK2G,
LRRC8E, TMEM185A, PTPN1, THAP10, CCDC62, CXCL16, TRIM28, AHNAK2, TMPRSS3, SLC4A11, FBXW11, RABGEF1, PCIF1, DRC2, EBF3, CENPN, LZTS1, PRKAR2A, SMIM10, CHD9, CTSC, RDH5, APH1B, STXBP1, PTPRD,
ATP6V1B2, POM121L2, SRSF3, PHF11, P3H1, IL6R, IL10RA, PROSER3, SH2B3, ARMCX4, STK38L, IST1, TTC12, AP4S1, COMMD5, BPGM, SCGB1A1, ANO4, SST, ADM5, CDC20B, RPL19, PPP6R2, NRDC, MARCHF6,
TNNI3, SYNDIG1, MAF1, MINDY4, LOC645967, NAA15, TMEM175, FAM124A, ZBTB34, BRD8, MYO1E, CFAP61, SLC23A1, MYCBP2, MNX1, C1QTNF5, VPS35L, ERV3-1, ERICH6, PHF23, LRP5, NCKAP5L, STX1A, SPSB2, SPNS1,
TCP11, SEC31A, SLC1A4, STK32B, RIPOR2, SNRNP25, AGRN, PLPP5, PIGA, KCNN2, FURIN, ZNF3, TARS1, PDZD2, PSTPIP2, UBE2E1, RTKN2, ARSJ, RNF187, SUV39H2, VPREB1, DCAF6, LPGAT1, RDH14, DEMA1,
SNN, GNAZ, CELSR1, MESP2, SUSD5, LMO4, CREB3L1, TMCC1, TAS1R3, SMARCD1, CERK, ACOX1, SLC16A10, RHOBTB2, PCGF3, SERPINA7, HIVEP3, ABHD15, TMEM40, GUCY1A2, RECQL5, NAV2, TAX1BP3, LRWD1, ZNF618,
SEPTIN5, NUFIP2, CIMAP3, TRUB2, ATP5F1C, PIGF, ANGPT4, ANTXRL, EIF4H, ZNF98, IFFO2, ZBTB48, TMEM63B, PANK2, KYAT1, A4GALT, CDKL3, ODF4, ACTL6A, PRRT3, GLS, TCF12, POGLUT1, CHMP4B, GMCL1,
VMP1, CNDP2, VSTM2L, MRPS15, PTPN4, HMBS, PXT1, C21orf58, FOXL3, PDIA6, CSHL1, NKX1-2, NR2E1, SEC31B, LZTR1, FEM1A, ZNF282, CSNK1D, MAP1S, MYO5A, ATP6V1D, CFAP95, ADGRF3, GPR21, WDR18,
EHD3, ABHD1, FGF11, BCAR3, GPATCH4, KIF19, YEATS4, SLC1A7, BARX2, PPP1R1C, LCE1F, ODAD2, SLC18A1, FBXW7, MS4A10, ERAP1, ASH1L, CFAP65, LIM2, APOLD1, CTDSPL2, CAMLG, TUNAR, DMRT1, LEAP2,
DPP8, CYB561D1, OLFM2, BAG2, ZNF770, FNIP2, ZDHHC11, IGLV3-10, ITGA7, SLC15A4, ZNF165, IGFBP1, GTF2IRD1, EFTUD2, WRAP73, CHCHD4, MCFD2, PSG8, ARL5C, ANOS1, ARHGEF19, SLC25A1, PANK1, MAPRE3, PVALEF,
GMPS, GPX7, RRP8, UBA6, FOXJ3, TRARG1, EIF1AY, CLCN3, SDHD, CIAO1, ARSD, INO80E, GUCY2C, C3orf52, ESAM, OR5B12, RCCD1, PTPRN, TCEA2, CIB3, EMC10, CLASRP, CCDC126, TVP23A, AGBL5,
CAMK2D, AVPR1B, FOXO1, CAND2, ZNF644, GRINA, CXCR5, LRRC23, PCLAF, COL5A3, UACA, RNF38, GDAP2, IKZF3, PAK6, QNG1, S100A4, C22orf23, LRRC3C, HABP4, VPS50, NDEL1, ARRDC1, IL17RD, CERKL,
ATP8B3, RRAGB, TMX3, PAN2, TXLNB, PRKAG3, KCNK5, VPS37C, THBD, TPCN2, CYP2S1, ZNF189, C11orf87, EMX2, WASF1, MAN1A1, FCF1, FICD, ACTR2, EIF4A3, ING5, TMEM185B, LYSMD1, GSK3B, PUS7L,
SP6, RPL17, EVX1, HTR1B, VAMP1, FAAP24, FHIP1A, IGLV4-60, SLC24A4, STX1B, ZBTB21, NBDY, CRB3, ACTR5, CDNF, NKG7, ASS1, VPS26B, KAZALD1, ZNF783, BLCAP, HNRNPA3, SLAMF8, SOCS4, EEA1,
NUDT7, CCDC122, ELAPOR2, GUCA1A, PSMC3, RAB3GAP1, MAPK12, ZNF281, ARL2, ZFP42, SNRPE, ORMDL1, ZNF44, SSTR4, IGLJ1, TAF5L, ZNF470, VSNL1, ARPC4-TTLL3, C19orf25, IGLV11-55, MROH1, ZNF461, GOLT1A, COL5A1,
ARPP21, TESMIN, TMEM70, ACADSB, TENT5A, LRRC52, BLTP3B, ERMP1, WDR88, TRGV8, AVPI1, ZFP1, TPBGL, WNT2B, NOP9, FLNB, TP53TG5, ANKRD2, MRPL19, FAM216A, HAUS5, TTC27, PLA2G4B, FLRT1, CLCN7,
ZNF141, TCAIM, ETFRF1, OTULIN, KRT85, FGF6, KCNH6, MGME1, E2F1, SURF6, CCDC186, ABT1, NOL3, SCUBE3, ZFP30, COA4, NSMAF, S1PR5, TM4SF1, PUS10, ISG20L2, GLIPR1L2, POPDC1, VANGL1, OBSCN-AS1,
WFDC2, UBE2Q2, GCDH, NAA20, CIRBP, SLC17A7, CCP110, PLPP2, NIPSNAP3A, SLC38A2, BLTP3A, PUM3, ITGAL, TRIR, HDAC11, GMFB, HSF4, TRAV34, BDKRB2, PSAP, RNF10, ZNF879, RAD1, PAPSS2, ZMAT3,
SNAPC4, UBE2V2, LMBRD1, LONRF2, KLHL32, BZW1, C20orf96, NXPH2, CCDC71, LAMC2, CCDC28B, PRICKLE1, FAM209A, RAD51, EMILIN1, TARS2, FAM178B, PIP5KL1, ARMC3, CRAT, KCND3, OGFOD1, SEMA4D, PWWP2B, PKIB,
SHISA2, CAB39, MYO6, SLC23A3, FKBP15, DNAH1, TMEM176A, PPFIA4, TEX10, DZANK1, FN3K, BRD9, IRF2, ZNF638, ZC3H12A, CABP2, RTN4RL1, TMEM176B, DECR1, TMPPE, JADE2, TRPC3, TOE1, EIF2AK3, LBX2,
TIGAR, TMEM62, SYN1, ARL13B, MUC5B, EEF1A1, ZSCAN16, RC3H1, PDCD10, C1QTNF6, SLC25A20, DAGLA, CD164, CCL22, SFSWAP, SKI, SNU13, RHOB, IL11, S1PR2, RFX4, PRSS57, PLXNA1, P3H4, RCVRN,
CCR5, GPR149, TMEM117, GLI1, GJD3, SRD5A1, OR10G6, RASA2, ZNF667, PIGG, GHSR, CCDC163, LCE1D, CPN2, SEMA4B, LYPLAL1, HNRNPUL1, NLN, SCGB2B2, NOL10, CNOT10, TFRC, H6PD, HIP1R, ING1,
LGMN, ALKAL2, RANBP10, MARK3, PFKP, HMGN5, EEF2, IGLV10-54, TMEM216, TOPAZ1, STAG3, ING3, ERICH3, HCFC2, LRRC1, SLC4A1AP, NFE2L3, ADAMTSL1, CYTL1, KIF5C, DCLRE1C, AP3M2, DNAJC21, PXDN, LHX2,
UBE2R2, ACTB, RRM2, TTC3, YJU2, RHEBL1, HSP90AA1, HCST, EXOC2, RBM12B, L2HGDH, MAP1LC3B2, ADORA2A, L3MBTL4, BLOC1S5, COQ7, GTPBP8, TP53INP1, NABP2, MRPS7, FOLR1, DMRTA2, PDLIM1, ACOXL, SRP72,
FYRD1, XPO6, RHOA, HOMER1, SPG11, TIGD6, CCN2, NKAP, MAPKAPK2, TMED8, SLC6A5, ZBTB7B, SLC22A6, TSEN2, MTHFD1, IKBKE, SLC19A2, CCNI2, ZNF346, CMTR1, PTPRF, CCDC150, CD2AP, BIRC6, API5,
ACER1, FMO4, TSTD1, RIOX2, NAALADL1, SHCBP1L, LARP1B, ATP6AP2, IL4I1, CASTOR3P, N4BP1, NDUFA9, FYTTD1, IDUA, SLC25A19, CABCOCO1, ARL5A, SMYD4, HLCS, ELAVL4, PIK3CG, SYNE2, RBFOX2, AGPAT3, SLC30A7,
ACKR3, PRP4K, PLCD3, FKBP5, ABHD8, HSPH1, SULT1C2, WDR90, TMEM39A, ST6GAL1, COA8, NUP205, CEACAM16, PEX11A, CDHR3, CDC42, ANKRD35, PROCA1, BEGAIN, WNT7B, RAD54L, CEPT1, DOHH, ERICH6B, PARK7,
ETV3, CD300LB, PKN1, ZNF620, NKX2-5, DLGAP5, STAU1, SRPX, PRG2, BRIP1, FSTL1, ZNF502, DNLZ, IL13, KLHDC3, MARCHF3, ARL10, NPR2, BAP18, IKZF4, AQR, VRK2, SOX10, NKX6-2, SNX15,
RHEB, ZNF160, PAOX, PARVB, VIM, COL4A4, MTRF1, POU4F3, LDOC1, PLIN4, MECR, FUT2, ADAT3, OSR1, ANKRD26, CBR1, USF2, C1R, TIMM44, KIAA1549, ZNF254, RPS3A, STPG2, TEKT4, PROK2,
ZNF563, ATG12, SEC24B, YIPF7, LRRN3, NGF, RARA, FSCN2, UBE2C, FECH, CASP10, ZNF107, MSH4, EMC9, APOO, SCML2, RIMS4, E2F3, TICAM1, BICRA, GLCCI1, PCDHB15, UGP2, PFDN5, SNRNP200,
MBTPS2, PITX3, ST3GAL6, RFWD3, IL17B, VTCN1, SLC7A14, SUMO3, GPSM1, PFKM, KIAA1549L, UNC80, FAM174A, PROSER1, CNPY3, MSTO1, WDFY3, ZNF202, C16orf78, RASSF8, ITGB7, EIF4EBP2, ZNF304, SCNM1, DARS2,
ASL, CACNA2D4, MYEOV, GZMM, THOP1, TRAM1, HTR2C, TMEM25, UBE2J2, TUBB3, FBXW12, SMIM30, UBE2H, SACS, COG3, XIRP1, RFESD, LEPROT, ZNF300, PEMT, NLRP6, CDK2, CFAP299, C8orf44, YIF1B,
BRI3, DPH7, PLCL1, SELPLG, OR5B2, FIGN, OR2AT4, CYP2W1, RPL28, RFLNA, DNTT, KSR2, ICAM3, TRAV30, CC2D1A, ALPI, TRAPPC5, SLC29A1, ZNRF1, MANEAL, P2RX5, SLC31A1, TNS4, NTMT2, ZNF550,
LPXN, LAPTM4B, GPR156, RUSC1, STX16, MID2, MREG, TRAV2, UBAC2, RNF135, TRIB3, TNKS2, ZNF512, BRSK2, NOVA2, YWHAZ, BYSL, PYGO2, COQ9, PRMT3, ZCWPW1, NPHS1, CHD5, NDUFB3, UROC1,
TMEM87A, CIAO3, ZNF677, ANKRD17, RELCH, BUB1, JAKMIP2, NHLRC1, QRFP, MYL7, ASPA, BNIPL, MTMR14, MGAT4C, BAIAP2L2, CCDC14, RNF222, TARDBP, CHRM4, SHROOM1, RMND1, MAMSTR, CCDC25, WWC3, CT83,
NUDT22, PPIE, ZNF354B, MGP, TRAF5, CDKN2AIP, GDAP1, PIR, DUSP28, SPRY1, ZNF285, MGAT2, CACHD1, SARS2, HEBP2, PCNP, POU3F3, TMEM184C, BLTP2, LYZ, EXPH5, BST1, PDE2A, MT1B, NUDT21,
MRM3, MIB2, SAMD12, SETD9, CAVIN1, PTPN5, PDGFRB, NADK, SEPTIN3, VAV3, PRSS33, FMOD, C16orf46, TP53I11, JRKL, TPD52L2, LNPEP, CADM2, ACD, CPEB4, CCDC121, GRIN2B, TRPA1, FKBP2, CCDC184,
GINS4, FBXO24, APOC4, WDR89, TRUB1, SPAST, IGSF11, C9orf72, ESYT3, LTBR, SLC25A42, PDE6G, PKP4, CNTD1, CBY1, PLK5, MED8, CCAR1, A3GALT2, FZD1, GRB2, PRSS8, IFT172, IL5RA, RIF1,
DNMBP, SPMIP8, MAP3K12, OTX2, PKHD1, ADAMTSL2, DCAF15, PXDNL, PSMC3IP, ZSWIM8, SCGB1D1, ERP44, LRP8, GEN1, PCDHGB1, HNRNPK, TSLIG2, FLVCR1, RBM6, CCR8, BCO2, SLC25A31, LRIG2, GJB6, PGAP2,
MAD2L1BP, PDZK1, MTIF3, KCTD20, HSPA13, SPDYE4, PKHD1L1, DUSP5, CORO1A, PPWD1, TLR1, CHMP5, LYPD6B, LPO, CORO6, TTYH3, POLR1A, RAB35, CGAS, SRGAP3, ATXN10, CGRRF1, CCDC78, SEM1, UHRF2,
PEAK3, UQCC4, B3GALNT2, SASS6, HPDL, MANF, SUCLA2, RIPPLY2, MMRN2, MTPN, VPS8, LGALS3BP, EPHB3, RAB17, TEKT5, RXRA, ADAMTS2, MTMR11, TRIM32, RNASEK, MOSMO, ABTB1, TM7SF2, CX3CL1, HTRA3,
UBXN2B, MYNN, GFPT2, PAM, SATL1, TTC24, TOR1A, TSEN15, IGLV3-27, BCKDHA, NKX6-1, PLAAT5, RNF186, MYBPC3, NDUFA1, ITSN2, RAD52, EFHD1, SS18L2, HOXA4, ENO1, H3C1, LSS, SACM1L, TNS2,
ZFAND2A, MSL2, ZSCAN29, DPM1, TNIP2, PCDHA6, YAP1, CREBL2, CD79A, PTHLH, SLC6A6, MPND, BORA, SLC35F6, PUS7, ST8SIA6, CAMK2B, UNC5B, DPY30, ZCCHC2, CRISPLD2, BMPR1A, OAZ1, CHMP6, SH2D3C,
WBP11, ELAVL3, CTAGE1, PLEK2, ASXL2, CIMAP1C, SEPTIN10, CNGB1, PGCKA1, C8orf76, MRPS2, NAT16, RAB33B, ANKH, KIF1A, NCOA3, ZNF347, STRN, SNRPF, ATP1A1, RFC2, FSTL5, PISD, ENG, PBLD,
ISOC1, ERCC6L, DHCR7, KLC1, CD22, GATAD1, ZNF622, FAM234B, SRRM2, POLD1, ZNF446, ANK3, H2BC1, ZFYVE27, DIO3, PFDN2, HOXA1, DIAPH3, FLCN, TRIM17, CIB4, BCDIN3D, DDB1, TRIM59, APEX2,
MYEF2, NEK1, CCDC185, LIMD1, MTCP1, CTDSP1, STX7, DEPP1, TSSK3, NUP37, EIF2A, CSGALNACT1, PTPRT, STARD6, THAP2, SV2C, C2orf42, H2AC1, ZNF580, JDP2, BEX5, WWOX, GPM6B, TBC1D14, AP5S1,
TCERG1L, ACTL7B, PARD3, CHAT, EEF1E1, L1TD1, SGK3, CKLF-CMTM1, INO80D, RABEP1, WDR82, DEFB121, OGFRL1, IMPACT, TMEM45B, ARFGAP2, TSPAN4, SGO1, RTN4RL2, TBX15, ANHX, VAV1, IFNGR1, TCTA, SFRP5,
ORMDL2, SENP3, PLEKHG1, GATM, CFAP70, ACP2, FAM20B, KCNQ5, SLC18B1, UBA3, STON1, POLR3A, DNPH1, PDXP, CCDC68, ART4, MS4A6E, QKI, SIRAL1, KIAA1328, IAH1, VWCE, ADGB, KRT3, AP4M1
